Gene list: LINC01198
Species: Homo sapiens
Database: Enrichr library lncHUB lncRNA Co-Expression
Set type: genes whose expression correlates most with the named gene across public RNA-seq samples
Resource: https://amp.pharm.mssm.edu/lnchub/

Genes (100):
MLANA, PSEN2, OCA2, SPATA31A1, TP53TG3B, PARVB, SPATA31A5, IRF4, WDR46, TRIM51, PPT2, CA14, SOX10, SLC35B4, AMMECR1L, TRPM1, CAPN3, ROPN1B, TRIB2, SLC35B2, IGSF11, DHX33, RENBP, SHC4, VAT1,
SNCA, FARP2, TP53TG3, SNX8, PPT2-EGFL8, GYPC, FGD1, PRKD3, AGPAT1, TMEM229B, PMEL, HPS5, ITPKB, ETV5, ZC3H13, TFAP2A, GYG2, MITF, TSPAN10, ABCD1, TBC1D7, PLOD3, TP53TG3E, EXTL1, RPUSD3,
SPATA31A3, PAX3, TP53TG3F, LONRF1, ROPN1, ABL2, TP53TG3C, NSG1, FBXO7, ST3GAL6, ALX1, FMN1, GPR161, FNTB, MMP17, PLEKHO2, SPATA31A7, ANXA5, GPR143, SLC24A5, MYEF2, TBC1D16, RGS20, CABLES1, CHCHD6,
BIN3, CDK2, TP53TG3D, LZTS1, TTLL4, TEKTIP1, PRAME, MOK, CEP295NL, MC1R, MGAT5B, CLCN7, HPS4, TYR, GLMP, SLC6A15, AP1S2, SLC45A2, MFSD12, GPR137B, PHACTR1, TRPV2, EGFL8, FOXD3, C10orf90
